Organism: Mus musculus
Source: miEAA, GO Annotations indirect mature

microRNAs (17):
mmu-miR-377-3p, mmu-miR-26a-5p, mmu-miR-466q, mmu-miR-297a-5p, mmu-miR-342-3p, mmu-miR-669c-3p, mmu-miR-7001-3p, mmu-miR-122-5p, mmu-miR-340-5p, mmu-miR-466i-3p, mmu-miR-329-3p, mmu-miR-467f, mmu-miR-362-3p, mmu-miR-9-5p, mmu-miR-466f-3p, mmu-miR-743a-3p, mmu-miR-24-3p

microRNA set: oxaloacetate metabolic process (GO:0006107)
